# positive regulation of early endosome to late endosome transport

Organism: Drosophila melanogaster
Source: Gene Ontology annotations
Aspect: biological process
Evidence codes: IBA biological aspect of ancestor

Any process that activates or increases the frequency, rate or extent of early endosome to late endosome transport.

Genes annotated directly (3):
- Mer (Merlin): involved in, IBA
- Moe (Moesin): involved in, IBA
- Wdr81 (WD repeat domain 81): involved in, IBA

Identifier: GO:2000643
Parent terms: is a positive regulation of intracellular transport; is a regulation of early endosome to late endosome transport
Regulates: positively regulates early endosome to late endosome transport
